glutamate synthase activity
Candida dubliniensis CD36, Gene Ontology annotations

Catalysis of the formation of L-glutamine and 2-oxoglutarate from L-glutamate, using NADH, NADPH or ferredoxin as hydrogen acceptors.

Identifier: GO:0015930
Parent terms: is a oxidoreductase activity, acting on the CH-NH2 group of donors
Aspect: molecular function
Evidence codes: IEA electronic annotation

Genes annotated directly (1):
- GLT1 (glutamate synthase (NADH)): enables, IEA
